KARPAS-45
Homo sapiens, Harmonizome dataset COSMIC Cell Line Gene CNV Profiles

disease: leukemia, T cell (Cell Line Ontology, CLO_0007067)

Set type: cell line
Association: gene-cell line associations by copy number variation of gene across cell lines
Measurement: copy number variation by microarray

Low copy number (6):
- MTRNR2L6 (MT-RNR2 like 6 (pseudogene))
- PRSS1 (serine protease 1)
- TRA (T cell receptor alpha locus)
- TRAC (T cell receptor alpha constant)
- TRDC (T cell receptor delta constant)
- TARP (TCR gamma alternate reading frame protein)
